# neuron projection maintenance (GO:1990535)

Organism: Mus musculus
Source: miEAA, GO Annotations indirect mature

microRNAs (36):
mmu-miR-34b-5p, mmu-miR-223-3p, mmu-miR-149-5p, mmu-miR-7b-5p, mmu-miR-297a-5p, mmu-miR-181a-5p, mmu-miR-135a-5p, mmu-miR-340-5p, mmu-miR-5125, mmu-miR-200b-3p, mmu-miR-129-5p, mmu-miR-3110-5p, mmu-miR-301b-3p, mmu-miR-410-3p, mmu-miR-15a-5p, mmu-miR-541-5p, mmu-miR-16-5p, mmu-miR-26a-5p, mmu-miR-5101, mmu-miR-466l-5p, mmu-miR-344e-3p, mmu-miR-20a-5p, mmu-miR-466k, mmu-miR-758-3p, mmu-miR-106a-5p,
mmu-miR-17-5p, mmu-miR-466d-5p, mmu-miR-9-5p, mmu-miR-425-5p, mmu-miR-96-3p, mmu-miR-1971, mmu-miR-24-3p, mmu-miR-344d-3p, mmu-miR-1981-5p, mmu-miR-466i-5p, mmu-miR-362-5p
